# Endothelin pathways

Organism: Homo sapiens
Source: Harmonizome dataset WikiPathways Pathways 2024
Set type: pathway
Association: protein-pathway associations from curated pathways
Measurement: association by literature curation

Genes (32):
ADCY10, ADRA1A, ADRB1, ATP2A2, CAD, CALCA, CALCRL, CALM1, CNN1, ECE1, EDN1, EDNRA, EDNRB, GNA15, GNAI1, GNAS, GNB5, GNG13, MAP2K1, MAPK1, MT-CO2, MYL1, MYLK, NOS3, NPY,
NPY1R, PLCB1, PRKCA, PTGIR, RAF1, RAMP1, RIIAD1

Link: https://www.wikipathways.org/pathways/WP2197.html
